Organism: Mus musculus
Source: CellMarker 2.0
Tissue: Lymphoid tissue
Condition: normal

Marker genes (9):
- BR3: company (PMID )
- Cd24a (CD24a antigen): company (PMID )
- Cd93 (CD93 antigen): company (PMID )
- Ebf1 (early B cell factor 1): company (PMID )
- Igkv14-126 (immunoglobulin kappa variable 14-126): reported as IgM; company (PMID )
- Pax5 (paired box 5): company (PMID )
- Ptprc (protein tyrosine phosphatase receptor type C): reported as B220; company (PMID )
- Tcf3 (transcription factor 3): reported as E2A; company (PMID )
- Tnfrsf13b (tumor necrosis factor receptor superfamily, member 13b): company (PMID )

Cell type: Immature transitional B cell, Lymphoid tissue
Cell Ontology: CL:0000818
